# integral component of lumenal side of endoplasmic reticulum membrane

Organism: Homo sapiens
Source: miEAA, miRPathDB GO Cellular component mature

microRNAs (8):
hsa-miR-6822-5p, hsa-miR-152-3p, hsa-miR-4697-3p, hsa-miR-875-3p, hsa-miR-6825-5p, hsa-miR-6750-5p, hsa-miR-516a-5p, hsa-miR-148a-3p
